Organism: Homo sapiens
Source: miEAA, NPInter mature

microRNAs (10):
hsa-miR-190a-5p hsa-miR-190b-5p hsa-miR-21-3p hsa-miR-3138 hsa-miR-3186-3p hsa-miR-3188 hsa-miR-485-3p hsa-miR-493-3p hsa-miR-650 hsa-miR-744-3p

microRNA set: MAST1
